supramolecular
Homo sapiens, Harmonizome dataset GeneRIF Biological Term Annotations

Set type: biological term
Association: gene-biological term associations from literature-supported statements describing functions of genes
Measurement: association by literature curation

Genes (29):
- ELN (elastin)
- TIMP1 (TIMP metallopeptidase inhibitor 1)
- CD63 (CD63 molecule)
- SERPINB5 (serpin family B member 5)
- TRPM4 (transient receptor potential cation channel subfamily M member 4)
- CD81 (CD81 molecule)
- CD80 (CD80 molecule)
- BAX (BCL2 associated X, apoptosis regulator)
- IKBKG (inhibitor of nuclear factor kappa B kinase regulatory subunit gamma)
- BID (BH3 interacting domain death agonist)
- FERMT3 (FERM domain containing kindlin 3)
- UTRN (utrophin)
- IL15RA (interleukin 15 receptor subunit alpha)
- BARD1 (BRCA1 associated RING domain 1)
- PTPN6 (protein tyrosine phosphatase non-receptor type 6)
- PRKCQ (protein kinase C theta)
- ITGB1 (integrin subunit beta 1)
- FASLG (Fas ligand)
- VWF (von Willebrand factor)
- MDM2 (MDM2 proto-oncogene)
- PLA2G2A (phospholipase A2 group IIA)
- FAS (Fas cell surface death receptor)
- APP (amyloid beta precursor protein)
- NEU2 (neuraminidase 2)
- IL2RA (interleukin 2 receptor subunit alpha)
- TRIM28 (tripartite motif containing 28)
- BRCA1 (BRCA1 DNA repair associated)
- CD28 (CD28 molecule)
- PML (PML nuclear body scaffold)
